KH-CB19
Homo sapiens, Probes & Drugs

Targets (6):
- CLK3 (CDC like kinase 3): inhibitor; biochemical pActivity 6.28; cellular pActivity 6.01
- CLK4 (CDC like kinase 4): inhibitor; biochemical pActivity 6.28; cellular pActivity 7.83
- CLK2 (CDC like kinase 2): biochemical pActivity 7.01; cellular pActivity 7.3
- CLK1 (CDC like kinase 1): inhibitor; biochemical pActivity 7.71; cellular pActivity 7.88
- DYRK1A (dual specificity tyrosine phosphorylation regulated kinase 1A): inhibitor; biochemical pActivity 7.26; cellular pActivity 7.55
- DYRK1B (dual specificity tyrosine phosphorylation regulated kinase 1B): cellular pActivity 6.91
